chemical compound accumulation: decreased (3',5'-cyclic AMP)
Candida albicans SC5314, Candida Genome Database phenotype annotations

Parent terms: is a chemical compound accumulation: decreased

Genes whose perturbation gives this phenotype (4):
- CYR1 (adenylate cyclase): null, homozygous diploid, classical genetics PMID:11694594
- NDH51 (Ndh51p): null, homozygous diploid, classical genetics PMID:33324355
- GPA2 (guanine nucleotide-binding protein subunit alpha): null, homozygous diploid, classical genetics, fails to accumulate cAMP in response to glucose addition to glucose-starved cells PMID:20558315
- GOA1 (Goa1p): null, homozygous diploid, classical genetics PMID:33324355
